Disease: late-onset retinal degeneration
Species: Rattus norvegicus
Database: Rat Genome Database disease ontology annotations
Description: A retinal degeneration characterized by autosomal dominant inheritance of night blindness and drusen deposits, progressing to severe central and peripheral degeneration, with choroidal neovascularization and chorioretinal atrophy with onset in the fifth to sixth decade of life that has material basis in heterozygous mutation in the C1QTNF5 gene on chromosome 11q23.
Identifier: DOID:0060869
Synonyms: C1QTNF5-RELATED CONDITION; late-onset retinal degeneration, autosomal dominant; LORD
Parent terms: is a retinal degeneration
Evidence codes: ISO sequence orthology; ISS sequence or structural similarity

Genes annotated directly (4):
- Mfrp (membrane frizzled-related protein): ISO from ClinVar PMID:28492532
- C1qtnf5 (C1q and TNF related 5): ISO from CTD; ISO from OMIM; ISS from MouseDO
- Crb1 (crumbs cell polarity complex component 1): ISO PMID:17234588
- Pla2g5 (phospholipase A2, group V): ISO from ClinVar
